# positive regulation of intestinal epithelial cell development

Organism: Mus musculus
Source: Gene Ontology annotations
Aspect: biological process
Evidence codes: IMP mutant phenotype

Any process that activates or increases the frequency, rate or extent of intestinal epithelial cell development.

Genes annotated directly (1):
- Tlr9 (toll-like receptor 9): involved in, IMP PMID:17128265

Identifier: GO:1905300
Synonyms: up regulation of intestinal epithelial cell development; up-regulation of intestinal epithelial cell development; upregulation of intestinal epithelial cell development
Parent terms: is a positive regulation of cell development; is a positive regulation of multicellular organismal process; is a regulation of intestinal epithelial cell development
Regulates: positively regulates intestinal epithelial cell development
